SF126 CENTRAL NERVOUS SYSTEM
Homo sapiens, Enrichr library Cancer Cell Line Encyclopedia

Set type: genes highly expressed in a cancer cell line relative to other lines
Resource: https://portals.broadinstitute.org/ccle/home

Genes (37):
- APOBEC3D (apolipoprotein B mRNA editing enzyme catalytic subunit 3D)
- C16orf82 (chromosome 16 open reading frame 82)
- C22orf23 (chromosome 22 open reading frame 23)
- C5orf46 (chromosome 5 open reading frame 46)
- CA9 (carbonic anhydrase 9)
- CALHM5 (calcium homeostasis modulator family member 5)
- CDH10 (cadherin 10)
- CDH12 (cadherin 12)
- CDH4 (cadherin 4)
- COLEC12 (collectin subfamily member 12)
- CTRC (chymotrypsin C)
- DIO2 (iodothyronine deiodinase 2)
- GLT8D2 (glycosyltransferase 8 domain containing 2)
- KRT81 (keratin 81)
- KRTAP1-5 (keratin associated protein 1-5)
- LHX8 (LIM homeobox 8)
- LINC01551 (long independently transcribed non-coding RNA 1551)
- LOC100506827
- LOC100652856
- LOC149773
- LOC283104
- LOC541472
- LRRC17 (leucine rich repeat containing 17)
- MFAP4 (microfibril associated protein 4)
- MKX (mohawk homeobox)
- PASD1 (PAS domain containing repressor 1)
- PCDHGA10 (protocadherin gamma subfamily A, 10)
- PDE5A (phosphodiesterase 5A)
- PPP4R3C (protein phosphatase 4 regulatory subunit 3C)
- PSG9 (pregnancy specific beta-1-glycoprotein 9)
- SSX3 (SSX family member 3)
- SUN3 (Sad1 and UNC84 domain containing 3)
- TAS2R3 (taste 2 receptor member 3)
- TAS2R39 (taste 2 receptor member 39)
- TMPRSS15 (transmembrane serine protease 15)
- UCMA (upper zone of growth plate and cartilage matrix associated)
- VAT1L (vesicle amine transport 1 like)
